Disease: Polydactyly
Organism: Homo sapiens
Source: DisGeNET, curated associations
Class: Congenital Abnormality
UMLS: C0152427

Associated genes (117):
- GLI3 (GLI family zinc finger 3): score 0.70; CTD, GENOMICS_ENGLAND; 2 papers
- KIAA0586 (KIAA0586): score 0.51; CTD, GENOMICS_ENGLAND; 2 papers
- IFT80 (intraflagellar transport 80): score 0.50; CTD, GENOMICS_ENGLAND; 1 papers
- HOXD13 (homeobox D13): score 0.45; GENOMICS_ENGLAND; 1 papers
- LMBR1 (limb development membrane protein 1): score 0.44; GENOMICS_ENGLAND; 0 papers
- GLI2 (GLI family zinc finger 2): score 0.43; GENOMICS_ENGLAND; 1 papers
- MKKS (MKKS centrosomal shuttling protein): score 0.43; GENOMICS_ENGLAND; 0 papers
- MKS1 (MKS transition zone complex subunit 1): score 0.43; GENOMICS_ENGLAND; 1 papers
- DYNC2H1 (dynein cytoplasmic 2 heavy chain 1): score 0.43; GENOMICS_ENGLAND; 1 papers
- BBS2 (Bardet-Biedl syndrome 2): score 0.42; GENOMICS_ENGLAND; 0 papers
- BHLHA9 (basic helix-loop-helix family member a9): score 0.42; GENOMICS_ENGLAND; 1 papers
- BBS4 (Bardet-Biedl syndrome 4): score 0.41; GENOMICS_ENGLAND; 0 papers
- B9D1 (B9 domain containing 1): score 0.41; GENOMICS_ENGLAND; 1 papers
- BBS10 (Bardet-Biedl syndrome 10): score 0.41; GENOMICS_ENGLAND; 0 papers
- BBS1 (Bardet-Biedl syndrome 1): score 0.40; GENOMICS_ENGLAND; 1 papers
- EVC (EvC ciliary complex subunit 1): score 0.40; GENOMICS_ENGLAND; 0 papers
- LBR (lamin B receptor): score 0.40; GENOMICS_ENGLAND; 1 papers
- PIK3CA (phosphatidylinositol-4,5-bisphosphate 3-kinase catalytic subunit alpha): score 0.40; GENOMICS_ENGLAND; 1 papers
- SMO (smoothened, frizzled class receptor): score 0.40; GENOMICS_ENGLAND; 1 papers
- GDF5 (growth differentiation factor 5): score 0.40; GENOMICS_ENGLAND; 0 papers
- OFD1 (OFD1 centriole and centriolar satellite protein): score 0.40; GENOMICS_ENGLAND; 0 papers
- EBP (EBP cholestenol delta-isomerase): score 0.40; GENOMICS_ENGLAND; 1 papers
- IFT27 (intraflagellar transport 27): score 0.40; GENOMICS_ENGLAND; 1 papers
- TRIM32 (tripartite motif containing 32): score 0.40; GENOMICS_ENGLAND; 1 papers
- TCTN3 (tectonic family member 3): score 0.40; GENOMICS_ENGLAND; 1 papers
- BBS9 (Bardet-Biedl syndrome 9): score 0.40; GENOMICS_ENGLAND; 0 papers
- TMEM216 (transmembrane protein 216): score 0.40; GENOMICS_ENGLAND; 0 papers
- DYNC2LI1 (dynein cytoplasmic 2 light intermediate chain 1): score 0.40; GENOMICS_ENGLAND; 0 papers
- BBS7 (Bardet-Biedl syndrome 7): score 0.40; GENOMICS_ENGLAND; 0 papers
- TMEM231 (transmembrane protein 231): score 0.40; GENOMICS_ENGLAND; 0 papers
- TTC21B (tetratricopeptide repeat domain 21B): score 0.40; GENOMICS_ENGLAND; 0 papers
- CEP290 (centrosomal protein 290): score 0.40; GENOMICS_ENGLAND; 0 papers
- ARL6 (ARF like GTPase 6): score 0.40; GENOMICS_ENGLAND; 1 papers
- CEP41 (centrosomal protein 41): score 0.40; GENOMICS_ENGLAND; 0 papers
- TTC8 (tetratricopeptide repeat domain 8): score 0.40; GENOMICS_ENGLAND; 0 papers
- BBS12 (Bardet-Biedl syndrome 12): score 0.40; GENOMICS_ENGLAND; 0 papers
- SHH (sonic hedgehog signaling molecule): score 0.34; GENOMICS_ENGLAND; 1 papers
- PITX1 (paired like homeodomain 1): score 0.33; GENOMICS_ENGLAND; 1 papers
- BMP4 (bone morphogenetic protein 4): score 0.32; GENOMICS_ENGLAND; 1 papers
- TWIST1 (twist family bHLH transcription factor 1): score 0.32; GENOMICS_ENGLAND; 1 papers
- DYNC2I1 (dynein 2 intermediate chain 1): score 0.32; GENOMICS_ENGLAND; 1 papers
- INPP5E (inositol polyphosphate-5-phosphatase E): score 0.32; GENOMICS_ENGLAND; 0 papers
- TMEM67 (transmembrane protein 67): score 0.32; GENOMICS_ENGLAND; 0 papers
- KIF7 (kinesin family member 7): score 0.32; GENOMICS_ENGLAND; 0 papers
- FGFR2 (fibroblast growth factor receptor 2): score 0.31; GENOMICS_ENGLAND; 0 papers
- HNRNPK (heterogeneous nuclear ribonucleoprotein K): score 0.31; GENOMICS_ENGLAND; 1 papers
- NEK1 (NIMA related kinase 1): score 0.31; GENOMICS_ENGLAND; 1 papers
- PTEN (phosphatase and tensin homolog): score 0.31; CTD; 1 papers
- IFT88 (intraflagellar transport 88): score 0.31; CTD; 1 papers
- LZTFL1 (leucine zipper transcription factor like 1): score 0.31; GENOMICS_ENGLAND; 1 papers
- MIPOL1 (mirror-image polydactyly 1): score 0.31; CTD; 1 papers
- ALX3 (ALX homeobox 3): score 0.30; GENOMICS_ENGLAND; 0 papers
- CCND2 (cyclin D2): score 0.30; GENOMICS_ENGLAND; 1 papers
- CENPF (centromere protein F): score 0.30; GENOMICS_ENGLAND; 0 papers
- MEGF8 (multiple EGF like domains 8): score 0.30; GENOMICS_ENGLAND; 1 papers
- FGF10 (fibroblast growth factor 10): score 0.30; GENOMICS_ENGLAND; 0 papers
- FGFR1 (fibroblast growth factor receptor 1): score 0.30; GENOMICS_ENGLAND; 0 papers
- FGFR3 (fibroblast growth factor receptor 3): score 0.30; GENOMICS_ENGLAND; 0 papers
- GPC3 (glypican 3): score 0.30; GENOMICS_ENGLAND; 1 papers
- HOXA13 (homeobox A13): score 0.30; GENOMICS_ENGLAND; 1 papers
- LRP4 (LDL receptor related protein 4): score 0.30; GENOMICS_ENGLAND; 0 papers
- PDE6D (phosphodiesterase 6D): score 0.30; GENOMICS_ENGLAND; 1 papers
- PIK3R2 (phosphoinositide-3-kinase regulatory subunit 2): score 0.30; GENOMICS_ENGLAND; 1 papers
- SALL1 (spalt like transcription factor 1): score 0.30; GENOMICS_ENGLAND; 0 papers
- SC5D (sterol-C5-desaturase): score 0.30; GENOMICS_ENGLAND; 0 papers
- TBX5 (T-box transcription factor 5): score 0.30; GENOMICS_ENGLAND; 1 papers
- TBX3 (T-box transcription factor 3): score 0.30; GENOMICS_ENGLAND; 0 papers
- TFAP2A (transcription factor AP-2 alpha): score 0.30; GENOMICS_ENGLAND; 1 papers
- TFAP2B (transcription factor AP-2 beta): score 0.30; GENOMICS_ENGLAND; 1 papers
- WNT7A (Wnt family member 7A): score 0.30; GENOMICS_ENGLAND; 0 papers
- ZNF141 (zinc finger protein 141): score 0.30; GENOMICS_ENGLAND; 1 papers
- ALMS1 (ALMS1 centrosome and basal body associated protein): score 0.30; GENOMICS_ENGLAND; 1 papers
- USP9X (ubiquitin specific peptidase 9 X-linked): score 0.30; GENOMICS_ENGLAND; 1 papers
- RBM10 (RNA binding motif protein 10): score 0.30; GENOMICS_ENGLAND; 1 papers
- PROM1 (prominin 1): score 0.30; GENOMICS_ENGLAND; 0 papers
- IFT140 (intraflagellar transport 140): score 0.30; GENOMICS_ENGLAND; 0 papers
- AKT3 (AKT serine/threonine kinase 3): score 0.30; GENOMICS_ENGLAND; 1 papers
- CD96 (CD96 molecule): score 0.30; GENOMICS_ENGLAND; 1 papers
- SPINT2 (serine peptidase inhibitor, Kunitz type 2): score 0.30; GENOMICS_ENGLAND; 1 papers
- PNPLA6 (patatin like domain 6, lysophospholipase): score 0.30; GENOMICS_ENGLAND; 0 papers
- KIF3A (kinesin family member 3A): score 0.30; CTD; 1 papers
- CILK1 (ciliogenesis associated kinase 1): score 0.30; GENOMICS_ENGLAND; 1 papers
- CEP164 (centrosomal protein 164): score 0.30; GENOMICS_ENGLAND; 0 papers
- RPGRIP1L (RPGRIP1 like): score 0.30; GENOMICS_ENGLAND; 0 papers
- GRIP1 (glutamate receptor interacting protein 1): score 0.30; GENOMICS_ENGLAND; 1 papers
- ARMC8 (armadillo repeat containing 8): score 0.30; GENOMICS_ENGLAND; 0 papers
- C2CD3 (C2 domain containing 3 centriole elongation regulator): score 0.30; GENOMICS_ENGLAND; 0 papers
- IFT54 (intraflagellar transport 54): score 0.30; GENOMICS_ENGLAND; 0 papers
- IFT172 (intraflagellar transport 172): score 0.30; GENOMICS_ENGLAND; 0 papers
- NPHP3 (nephrocystin 3): score 0.30; GENOMICS_ENGLAND; 0 papers
- TBX22 (T-box transcription factor 22): score 0.30; GENOMICS_ENGLAND; 1 papers
- IFT52 (intraflagellar transport 52): score 0.30; GENOMICS_ENGLAND; 1 papers
- MBTPS2 (membrane bound transcription factor peptidase, site 2): score 0.30; GENOMICS_ENGLAND; 1 papers
- TMEM138 (transmembrane protein 138): score 0.30; GENOMICS_ENGLAND; 0 papers
- RAB23 (RAB23, member RAS oncogene family): score 0.30; GENOMICS_ENGLAND; 0 papers
- AHI1 (Abelson helper integration site 1): score 0.30; GENOMICS_ENGLAND; 1 papers
- SALL4 (spalt like transcription factor 4): score 0.30; GENOMICS_ENGLAND; 0 papers
- CC2D2A (coiled-coil and C2 domain containing 2A): score 0.30; GENOMICS_ENGLAND; 1 papers
- ALX4 (ALX homeobox 4): score 0.30; CTD; 1 papers
- SMOC1 (SPARC related modular calcium binding 1): score 0.30; GENOMICS_ENGLAND; 1 papers
- PORCN (porcupine O-acyltransferase): score 0.30; GENOMICS_ENGLAND; 1 papers
- TMEM237 (transmembrane protein 237): score 0.30; GENOMICS_ENGLAND; 0 papers
- CPLANE1 (ciliogenesis and planar polarity effector complex subunit 1): score 0.30; GENOMICS_ENGLAND; 0 papers
- CSPP1 (centrosome and spindle pole associated protein 1): score 0.30; GENOMICS_ENGLAND; 0 papers
- TCTN2 (tectonic family member 2): score 0.30; GENOMICS_ENGLAND; 1 papers
- FRAS1 (Fraser extracellular matrix complex subunit 1): score 0.30; GENOMICS_ENGLAND; 1 papers
- B9D2 (B9 domain containing 2): score 0.30; GENOMICS_ENGLAND; 1 papers
- DDX59 (DEAD-box helicase 59): score 0.30; GENOMICS_ENGLAND; 1 papers
- UBE3B (ubiquitin protein ligase E3B): score 0.30; GENOMICS_ENGLAND; 1 papers
- IFT43 (intraflagellar transport 43): score 0.30; GENOMICS_ENGLAND; 1 papers
- BBS5 (Bardet-Biedl syndrome 5): score 0.30; GENOMICS_ENGLAND; 0 papers
- EVC2 (EvC ciliary complex subunit 2): score 0.30; GENOMICS_ENGLAND; 0 papers
- CKAP2L (cytoskeleton associated protein 2L): score 0.30; GENOMICS_ENGLAND; 1 papers
- CEP120 (centrosomal protein 120): score 0.30; GENOMICS_ENGLAND; 0 papers
- HYLS1 (HYLS1 centriolar and ciliogenesis associated): score 0.30; GENOMICS_ENGLAND; 0 papers
- DYNLT2B (dynein light chain Tctex-type 2B): score 0.30; GENOMICS_ENGLAND; 1 papers
- FREM2 (FRAS1 related extracellular matrix 2): score 0.30; GENOMICS_ENGLAND; 1 papers
